Organism: Homo sapiens
Source: Gene Ontology annotations
Aspect: biological process
Evidence codes: IBA biological aspect of ancestor

Genes annotated directly (1):
- SLC29A2 (solute carrier family 29 member 2): involved in, IBA

Further genes annotated to more specific terms (3):
SLC29A1, SLC29A3, SLC43A3

GO term: guanine transport
The directed movement of guanine, 2-amino-6-hydroxypurine, into, out of or within a cell, or between cells, by means of some agent such as a transporter or pore.
Identifier: GO:0015854
Parent terms: is a purine nucleobase transport
Child terms with annotated genes: guanine transmembrane transport (4)
